Organism: Homo sapiens
Source: Enrichr library Enrichr Users Contributed Lists 2020
Set type: gene lists contributed by users
Resource: https://maayanlab.cloud/Enrichr

Genes (971):
ABAT, ABCA1, ABCA5, ABCB11, ABCD3, ABCE1, ACOT4, ACOX1, ACSL5, ACTR3B, ACVR1B, ADAM19, ADAR, ADARB2, ADCYAP1, ADGB, ADNP, ADO, ADRA2A, AEBP2, AGO1, AGO2, AGPS, AHCYL1, AK4,
AK4P3, AKR1A1, AKR1C1, AKR1C2, AKR1C3, AKR1C4, AKR1D1, ALCAM, ALG8, ALMS1, AMOT, AMOTL2, ANGPT1, ANGPT2, ANGPTL2, ANO4, ANP32E, ANTXR2, ANXA7, APC2, APEX1, API5, APLF, APMAP, ARC,
ARHGAP11A, ARHGAP32, ARHGAP6, ARHGEF2, ARHGEF4, ARHGEF6, ARHGEF7, ARID1B, ARNT, ASAP1, ASCC3, ASIC5, ASXL1, ASXL3, ATAD1, ATAD2B, ATG14, ATMIN, ATP1B1, ATP2B2, ATP2B3, ATP2B4, ATP6V1C2, ATP8A1, ATXN7L1,
B4GALT5, BACE1, BACH1, BAHCC1, BBX, BCAP29, BCAT1, BCL2L2, BCL9L, BEND7, BIRC6, BRAF, BRD8, BSN, BTAF1, BZW2, C2CD2, CA12, CAAP1, CACNA1D, CACNA1E, CACNB4, CADM3, CADM4, CALML4,
CALN1, CAMK1G, CAMK2D, CAMK4, CAP2, CAPN3, CAPN8, CAPZA2, CASZ1, CBLB, CCDC170, CCDC179, CCDC85C, CCDC89, CCER1, CCND2, CCNG2, CCNK, CCSER2, CCT3, CD180, CD46, CD47, CD68, CDK16,
CDR2L, CEBPZOS, CENPB, CEP170, CEP192, CEP41, CEP85L, CEP95, CERCAM, CES5A, CHD1, CHMP4B, CHMP4BP1, CHST11, CHSY1, CIC, CLCN3, CLDN8, CLVS2, CMBL, CMTM3, CNDP1, CNEP1R1, CNIH1, CNIH4,
CNOT10, CNOT4, CNTN5, COG4, COL12A1, COL4A3, COL5A1, COX15, COX7A2L, CPD, CPEB2, CPLX1, CPLX2, CRB1, CREB5, CREG1, CRIPTO, CRIPTO3, CSMD1, CSNK1A1, CSNK1G2, CSNK1G3, CTSC, CTSO, CTTNBP2,
CUX1, CUX2, CWF19L2, CXCL10, CYFIP1, CYP4F22, DAG1, DAPK1, DCP2, DDI2, DDIAS, DDX3X, DENND4C, DEPDC1, DEPTOR, DESI1, DET1, DGKH, DHODH, DHRS4, DHRS4L1, DHRS4L2, DIAPH3, DIP2C, DLG2,
DNAH3, DNAH5, DNAJC27, DNM3, DNMT1, DNPEP, DPF1, DPY30, DRAM2, DRAXIN, DRC1, DSP, DST, DTNA, DUS2, DUSP4, DUSP8, DYNC2H1, DYNLT3, DYRK1B, EBAG9, EBF1, ECT2L, EDA2R, EDNRA,
EFCAB14, EFS, EHHADH, EHMT1, EIF2S1, ELK3, ELK4, ELOVL2, ELOVL6, ELP4, EMP1, ENAH, ENTPD1, ENTPD4, ENTPD7, EP400, EPHA3, EQTN, ERBB4, ERGIC2, ESRRA, ESRRG, ETV3, EVI5, EXOC5,
EXOG, EXT1, EXTL2, FAM111A, FAM114A2, FAM161A, FAM25A, FAM25C, FAM25G, FAM78B, FAM81A, FAM81B, FBXO28, FCHO2, FCRLB, FERMT2, FKBP11, FKBP14, FKBP1A, FKBP1C, FMN1, FMNL1, FOXK1, FOXN2, FOXN3,
FOXO1, FOXS1, FRK, FRMD4A, FRMPD4, FTO, FZD1, GABPB1, GABPB2, GABRA5, GABRB2, GABRG1, GAS7, GATA3, GBE1, GCH1, GCLC, GCLM, GCNT2, GDAP1L1, GHR, GJC3, GK5, GLDN, GLRA1,
GLRB, GM2A, GMEB1, GMFB, GNAQ, GNG3, GNG7, GOLGA2, GOLGA7, GOLGB1, GOPC, GPATCH8, GPC1, GPM6B, GPR180, GPR19, GPR3, GPR85, GRAMD4, GRAP2, GREB1L, GRHL3, GRIA3, GRID2, GRIK3,
GSK3B, GSTM2, GTF2A1, GTF2H1, GTF2H2, GTF2H2C, GTF2H2C_2, GTF3A, GULP1, HAUS6, HCN1, HCN2, HECTD2, HECW1, HIF1AN, HIPK1, HIPK3, HMBOX1, HNF4A, HNRNPA1, HNRNPA1L2, HNRNPA1L3, HPS3, HPS5, HSPA13,
IAH1, IFT70A, IFT70B, IGF2BP1, IGF2BP2, IKZF3, IL13RA1, IL16, IL1R1, IL6ST, IL7R, INHBA, INPP4A, INTS2, INTS4, INTS8, IPMK, IRS2, ISCA1, ISX, ITGA1, ITGA2, ITGAV, ITGB3BP, IYD,
JADE1, JAK2, JAKMIP2, JDP2, JOSD1, KALRN, KAT6A, KAT6B, KCNB1, KCND1, KCNE1, KCNH8, KCNJ2, KCNK2, KCNQ5, KCNRG, KCNS3, KCTD10, KCTD12, KCTD14, KDM1B, KDM5B, KDM7A, KIAA0586, KIAA0825,
KIAA1143, KIF15, KIF23, KIF3A, KIF3B, KIT, KLF13, KLF16, KLF3, KLF4, KLHL15, KMO, KNOP1, KRR1, KRTAP24-1, KRTAP5-10, KRTAP5-2, KRTAP5-7, LANCL1, LANCL3, LARP1B, LARP4, LAS1L, LATS2, LCOR,
LCORL, LMBRD2, LMLN, LMTK2, LMX1B, LNX1, LONRF1, LPGAT1, LPP, LPXN, LRCH1, LRCH2, LRP11, LRRK2, LRRTM2, LSM11, LYPLA1, LYRM7, LYSMD4, LZTS1, MAGI1, MAN1A1, MAP3K3, MAP9, MAPK10,
MAPRE2, MB, MB21D2, MBD2, MBD5, MBNL1, MBNL2, MCM7, MCM8, MED1, MED13, MED24, MEF2A, MEF2C, MEGF9, MEIG1, METTL17, MFHAS1, MGAT4A, MINK1, MMS19, MOB1B, MOXD1, MPP4, MPZL3,
MRAS, MRPL16, MRPL20, MRPS25, MSH6, MSL2, MSX2, MTCL1, MTMR12, MTMR14, MTSS1, MTURN, MXD3, MYCBP, MYD88, MYO9A, MYOCD, MYPOP, MYT1L, N4BP2, NAB1, NADK2, NAMPT, NAP1L2, NCAPD2,
NCKAP1L, NCLN, NCMAP, NCOA1, NDUFA10, NEFM, NEK9, NET1, NETO2, NEUROD4, NFATC2, NFATC2IP, NFE2L3, NIN, NKAIN3, NMD3, NODAL, NPAT, NPTX1, NR3C1, NR3C2, NSMAF, NUCKS1, NUDT19, NUDT21,
NUDT4, NUDT5, NUFIP2, NUGGC, NUP153, NUTM2A, NUTM2B, NUTM2D, NUTM2E, NUTM2F, NUTM2G, OPALIN, OPRM1, ORC5, OSBPL8, OSBPL9, OTUD3, OTUD6B, PABPC4L, PANK1, PANK3, PAQR9, PARD3, PARL, PBX1,
PCDH18, PCDHGA11, PCLO, PCMTD2, PCNP, PCYT1A, PCYT1B, PDCL, PDE1A, PDE1C, PDE7A, PDE8B, PDHX, PDP1, PDS5B, PDZD2, PELI2, PEX7, PGAM1, PGAM4, PGAP1, PGGT1B, PGR, PGRMC2, PHF20,
PHLPP2, PHOSPHO1, PI15, PIGH, PIK3CD, PIK3R2, PIM2, PIP4K2C, PITPNC1, PKIG, PLA2G12A, PLAG1, PLAGL1, PLCB1, PLCG2, PLCL1, PLCL2, PLEKHH1, PLXNA2, POGK, POLI, POP1, POU2F3, PPARGC1B, PPIA,
PPM1E, PPP1R12C, PPP2R5C, PPP3R2, PPP6R3, PPTC7, PRB1, PRB2, PRB3, PRB4, PRELP, PREPL, PREX2, PRH1, PRH2, PRIMA1, PRKAR2B, PRKD3, PRLR, PRP4K, PRPF40A, PRRC2C, PRUNE2, PSEN1, PSIP1,
PSMD3, PSMD6, PSME2, PSME4, PTER, PTGER1, PTK2, PTPDC1, PTPN1, PTPRD, PTPRT, PURG, PWWP2A, RAB26, RAB39B, RAB3GAP2, RALA, RALBP1, RALGAPB, RAP1GDS1, RAPGEF6, RARA, RARB, RASAL2, RASSF8,
RAVER2, RB1CC1, RBAK, RBFOX2, RBM11, RBM26, RBMX, RBX1, RCOR1, RECK, REV3L, RGL1, RICTOR, RIMS1, RIMS2, RNF152, RNF217, RNF43, ROBO1, ROCK1, ROCK2, ROR1, RORA, RPA1, RPL35A,
RSF1, RTCB, RUMY1, RUMY2, RUMY3, RUMY4, RUNX2, RUSC2, SACS, SAMD5, SAMD8, SCML2, SCN2A, SCN2B, SCUBE3, SEC14L1, SEC62, SEMA3A, SEMA6D, SERHL, SERHL2, SERTAD2, SETBP1, SETD3, SETD7,
SETDB2, SETX, SFRP4, SFSWAP, SFTPB, SGMS1, SHC2, SHISA6, SHISA7, SHPRH, SIAH1, SIRT1, SKOR1, SLC11A2, SLC13A1, SLC13A3, SLC14A2, SLC15A4, SLC16A6, SLC1A4, SLC25A2, SLC25A24, SLC25A26, SLC25A32, SLC25A36,
SLC25A46, SLC25A5, SLC25A51, SLC25A52, SLC25A53, SLC30A4, SLC31A2, SLC35A1, SLC35E3, SLC35G3, SLC35G4, SLC35G5, SLC35G6, SLC39A13, SLC44A3, SLC44A5, SLC5A1, SLC6A4, SLC6A5, SLC8A1, SLC9A4, SLC9A9, SLFN11, SLFN13, SLFN5,
SMAD2, SMAD5, SMARCAD1, SMARCE1, SMC1A, SMCHD1, SMIM13, SNRK, SNTB2, SNX12, SNX14, SNX16, SNX18, SORL1, SOWAHB, SP1, SP3, SPHKAP, SPSB1, SPTBN4, SRSF10, SRSF3, SRSF6, SS18, SSH1,
SSR1, ST6GAL2, ST7L, ST8SIA3, ST8SIA6, STAMBP, STAU2, STIM2, STK35, STK38, STK38L, STRBP, SUCLG2, SV2B, SYK, SYNE1, SYNGAP1, SYT1, SYT2, SYT3, SYT9, TAB3, TADA1, TAF4, TAOK1,
TBC1D30, TBC1D32, TBC1D4, TBK1, TBX4, TCF19, TCF7L2, TET2, TEX10, TEX2, TEX30, TGFBR2, THADA, THOC5, THOC7, THRB, THSD4, TIMM8B, TIMMDC1, TIRAP, TKTL2, TLE1, TLK1, TM9SF3, TMED10,
TMED5, TMED8, TMEM168, TMEM212, TMEM236, TMEM237, TMEM26, TMEM64, TMEM71, TMEM74, TMEM97, TMPRSS11D, TMTC1, TNFRSF11B, TNPO1, TNRC6A, TNRC6B, TOP3A, TOPORS, TOR2A, TPGS2, TPMT, TRAF4, TREM1, TRIM2,
TRIM66, TRMT1L, TRPC1, TRPC6, TRPM4, TRPM7, TSC22D2, TSPAN31, TTC14, TTC27, TVP23A, TWSG1, TXNDC2, TXNIP, UBE2D3, UBE2H, UBLCP1, UBOX5, UBTD2, UBXN10, UGGT1, UGT2B10, UGT2B11, UGT2B15, UGT2B17,
UGT2B28, UGT2B4, UGT2B7, UIMC1, ULK2, UNC13A, UNC80, UQCRB, USH2A, USP13, USP31, USP9X, UTRN, VAMP2, VASH2, VCAN, VEPH1, VLDLR, VPS13B, VPS37C, WAC, WASF2, WDR43, WDR49, WFDC13,
WIPF1, WNT3, WSCD2, WWC2, XAF1, XBP1, XPO1, XRCC2, YWHAE, YWHAG, ZBTB34, ZBTB44, ZBTB46, ZCCHC14, ZCCHC24, ZDHHC13, ZDHHC23, ZFAND5, ZFP1, ZFP37, ZKSCAN2, ZNF107, ZNF117, ZNF124, ZNF136,
ZNF142, ZNF143, ZNF182, ZNF208, ZNF221, ZNF235, ZNF250, ZNF275, ZNF284, ZNF286A, ZNF286B, ZNF292, ZNF322, ZNF35, ZNF385A, ZNF385B, ZNF420, ZNF471, ZNF490, ZNF493, ZNF595, ZNF600, ZNF648, ZNF654, ZNF667,
ZNF670, ZNF704, ZNF708, ZNF716, ZNF718, ZNF726, ZNF728, ZNF729, ZNF732, ZNF76, ZNF800, ZNF831, ZNF839, ZNF846, ZNF879, ZNF90, ZNF91, ZNF99, ZNRF3, ZRANB2, ZSWIM4

Gene list: Diana microT CDS 135b 0.7 score
